silybin
Homo sapiens, Harmonizome dataset CTD Gene-Chemical Interactions

Link: http://ctdbase.org/detail.go?type=chem&acc=C440975
Set type: chemical
Association: gene-chemical associations by manual literature curation
Measurement: association by literature curation

Genes (42):
ABCB11, PTGS2, MAPK9, EGR1, UGT2B7, G6PD, AKR1C3, NOS2, VEGFA, TP53, BID, CDKN1A, CASP9, CASP3, UGT1A9, UGT2B15, CAT, MMP9, BAX, CASP8, SLC16A1, GDF15, CXCL8, PARP1, PCNA,
MAPK8, MMP2, FGF2, CYP3A4, ATM, ESR1, PECAM1, CCND1, UGT1A1, ESR2, MGMT, CHEK2, H2AX, CYP2C9, UGT1A6, GSR, CASP2
